regulation of vacuole organization
Rattus norvegicus, Gene Ontology annotations

Any process that modulates the frequency, rate or extent of a process involved in the formation, arrangement of constituent parts, or disassembly of a vacuole.

Identifier: GO:0044088
Synonyms: regulation of vacuole organisation
Parent terms: is a regulation of organelle organization
Regulates: regulates vacuole organization
Child terms with annotated genes: positive regulation of vacuole organization (31); regulation of lysosome organization (15); regulation of autophagosome assembly (47)
Aspect: biological process
Evidence codes: ISO sequence orthology; ISS sequence or structural similarity

Genes annotated directly (1):
- Mtm1 (myotubularin 1): involved in, ISS; ISO

Further genes annotated to more specific terms (60):
- Anxa2 (annexin A2)
- Atg2a (autophagy related 2A)
- Atg7 (autophagy related 7)
- Atm (ATM serine/threonine kinase)
- Becn1 (beclin 1)
- C9orf72 (C9orf72, member of C9orf72-SMCR8 complex)
- Chek2 (checkpoint kinase 2)
- Ehmt2 (euchromatic histone lysine methyltransferase 2)
- Elapor1 (endosome-lysosome associated apoptosis and autophagy regulator 1)
- Fez1 (fasciculation and elongation protein zeta 1)
- Fez2 (fasciculation and elongation protein zeta 2)
- Flcn (folliculin)
- Fnip1 (folliculin interacting protein 1)
- Gabarap (GABA type A receptor-associated protein)
- Grn (granulin precursor)
- Ift20 (intraflagellar transport 20)
- Ift88 (intraflagellar transport 88)
- Irgm (immunity-related GTPase M)
- Laptm4b (lysosomal protein transmembrane 4 beta)
- Lrrk2 (leucine-rich repeat kinase 2)
- Lrsam1 (leucine rich repeat and sterile alpha motif containing 1)
- Mcoln1 (mucolipin TRP cation channel 1)
- Moap1 (modulator of apoptosis 1)
- Mtmr3 (myotubularin related protein 3)
- Mtor (mechanistic target of rapamycin kinase)
- Nupr1 (nuclear protein 1, transcriptional regulator)
- Phf23 (PHD finger protein 23)
- Pikfyve (phosphoinositide kinase, FYVE-type zinc finger containing)
- Pink1 (PTEN induced kinase 1)
- Pip4k2a (phosphatidylinositol-5-phosphate 4-kinase type 2 alpha)
- Pip4k2b (phosphatidylinositol-5-phosphate 4-kinase type 2 beta)
- Pip4k2c (phosphatidylinositol-5-phosphate 4-kinase type 2 gamma)
- Ppp3cb (protein phosphatase 3 catalytic subunit beta)
- Rab1b (RAB1B, member RAS oncogene family)
- Rab3gap1 (RAB3 GTPase activating protein catalytic subunit 1)
- Rab3gap2 (RAB3 GTPase activating non-catalytic protein subunit 2)
- Ralb (RAS like proto-oncogene B)
- Rnf5 (ring finger protein 5)
- Scfd1 (sec1 family domain containing 1)
- Sec22b (SEC22 homolog B, vesicle trafficking protein)
- Sh3glb1 (SH3 domain -containing GRB2-like endophilin B1)
- Smcr8 (SMCR8-C9orf72 complex subunit)
- Snx18 (sorting nexin 18)
- Snx30 (sorting nexin family member 30)
- Snx4 (sorting nexin 4)
- Snx7 (sorting nexin 7)
- Spns1 (SPNS lysolipid transporter 1, lysophospholipid)
- Sting1 (stimulator of interferon response cGAMP interactor 1)
- Tbc1d12 (TBC1 domain family, member 12)
- Tbc1d14 (TBC1 domain family, member 14)
- Tfeb (transcription factor EB)
- Tmem106b (transmembrane protein 106B)
- Tmem39a (transmembrane protein 39a)
- Trex1 (three prime repair exonuclease 1)
- Trim32 (tripartite motif-containing 32)
- Ubqln2 (ubiquilin 2)
- Ulk1 (unc-51 like autophagy activating kinase 1)
- Usp33 (ubiquitin specific peptidase 33)
- Wdr45 (WD repeat domain 45)
- Wipi1 (WD repeat domain, phosphoinositide interacting 1)
